Trim33 (tripartite motif-containing 33)
Mus musculus, ChIP-Atlas target genes

Method: ChIP-seq peaks within 1 kb of the transcription start site, averaged over public experiments; at most 1,000 genes are listed

Genes ranked by mean peak score (1000):
Sspn, Oasl1, Asmt, Fbp2, Pgk1, Cenpu, Eps15, Sde2, Kansl3, Vps4a, Rps29, Neil1, Adnp, Dmpk, Ap1g1, Cbfa2t3, Kmt2a, Ints10, Spty2d1, Depdc1b, Cltc, B9d2, Flad1, Lyl1, Sp2,
Dnajb12, Rgs18, Fcgr1, Mterf4, Sla2, Gtf3c6, Tjp3, Xtbd1, Rrp1, Insig1, Poll, Dpcd, Nfe2, Nyx, Hjurp, A730008H23Rik, Adam19, Usp3, Utp3, Rab5b, Tsc22d4, Ate1, Abhd18, Med23, Fut10,
Mterf1a, Ncbp3, Msh6, Stag1, Rac2, Zfp609, Nfat5, Psap, Mrpl44, Clta, Dcp1a, Wdr36, Insr, Smarcd2, Znfx1, Mrpl1, Gp1ba, Tmcc2, Spi1, Nme1, Ift46, Mettl25, Ccdc59, Trim10, Chordc1,
Hhex, Atg101, Mterf1b, Dpy19l4, Sec22b, Havcr2, Rffl, Mtf2, Trp53rkb, Slfn14, Mob4, Ctse, Stx16, Trappc9, Slc9a1, Dynlt2a2, Dynlt2a3, Atp5mc2, Psmb2, Calr, Dnttip2, Pigq, Art4, Kdm3b, Atp1a3,
Dus1l, Drg2, Flt3l, Mfsd8, Mrpl39, Slc39a13, Pheta2, Vamp4, Ermardl2, Hemgn, Wdr70, Smim14, Stat3, Slc38a5, Wwp1, Ddit4, Crlf3, Wdfy1, Zfp560, Nup153, Nup54, Nuf2, Slc39a3, Adprs, Zfat,
Atp6v0a1, Uspl1, Cdiptos, Cdipt, Fbxw10, Asrgl1, Csf2rb, Irag2, Tcte3, Haspin, Ppox, Tex14, Unc13d, Ppp1r11, Fam149b, Ecd, Tmem86b, Ddost, Ankrd55, Ap4e1, Endou, Setdb1, Htra2, Tinf2, Cyth1,
Uchl5, Ro60, Sh3glb1, Arid1a, Exoc2, Slc33a1, Rasgrp2, Ddx20, Rogdi, Dclre1c, Trip4, U2surp, Erln, Polr1has, Polr1h, Rbks, Babam2, Abhd2, Commd9, Fbxo47, Rdm1, Dcaf10, Parl, Prpf18, Kmt2c,
Tal1, Apol11a, Yipf2, Timm29, Wwox, Klhl20, Aaas, Arl14ep, Get1, Prrg2, Nosip, Taok3, Mtres1, Gypa, Zcwpw2, Azi2, Sphk2, Rpl18, Stom, Snca, Pafah2, Sf3a3, Rps3a1, St7, Tspan32,
Rabgef1, Opa1, Kctd5, Parvb, Ermard, Ube2j2, Ptdss2, Apol11b, Mapk14, Hmbs, Eapp, Orc5, Mtmr6, Osbp, Pex3, Adat2, Lims1, Srp19, Adrm1, Cyp4x1, Atg10, Mfsd2b, Rab11a, Laptm5, Ifrd2,
Isca1, Ccny, Tom1, Acp5, Pafah1b2, Asb6, Pcbp2, Pgm2l1, Cited2, Pofut1, Plagl2, Niban3, Psmd3, Sharpin, Maf1, Vps72, Itga2b, Sh3gl1, Rad54l2, Mcpt2, Ermardl1, Trim56, Nfe2l2, Rpl27, Gorasp2,
Kbtbd7, Vps13d, Pycr2, Ptpre, Slc16a10, Mdm4, Rptor, Trp53rka, Iba57, Ccdc63, Mzb1, Vamp1, Tob2, Cd320, Ddx46, Actr3, Taco1, Mrps31, Usp20, Gins4, Zfp398, Atg16l1, Eif3g, Krr1, Zbtb40,
Mrps18c, Helq, Zfp1, Stx18, Tbpl1, Kcne3, Xrn1, Psme3, Lrrc39, Dhx16, Gm5165, Vamp8, Gabpb2, Ints12, Gstcd, Dennd6b, Ptcd2, Mrps27, Kri1, Gm13285, Ap3s2, Tatdn3, Nsl1, H4c14, Ppip5k2,
Gin1, Polr3b, Urod, Sptb, Vps18, Lrrc59, Zfp882, Rusf1, Got2, Man2b2, Chd1l, Ccar2, Sirt6, Ankrd24, Acsf3, Plvap, Dhrs9, Snx18, Abca13, Gm13290, Gm13289, Tmbim4, Rapgef1, Psmg3, Tnfaip3,
Gne, Trim65, Rpl9, Lias, Bms1, Smim3, Tars2, Ank1, Man1b1, Ctnnb1, Nudt15, C3ar1, Dhx8, Cipc, Gtf3c3, Rasal1, Ccrl2, Khsrp, Acp2, Gm13288, Polr2j, Rnf115, Polr3c, Gtf2h3, Eif2b1,
Ralbp1, Irak2, Med6, Mcph1, Il6, Rint1, Tchp, Exosc4, Txnl4b, Dhx38, Tbcel, Spta1, Isy1, Nvl, Tmem222, Zfp335, Steap3, Fra10ac1, Nsfl1c, Treml2, Dhx33, Fastk, Cutc, Cox15, Arsg,
Eif4e2, Arid5a, Faap20, Flywch1, Lpin2, Noc2l, D030056L22Rik, Arrb2, Amz2, Ndufs7, 6030468B19Rik, Atxn2l, Esyt2, I830077J02Rik, Cpsf1, Zfp687, Usp30, Psmd6, Cmas, Kmt2d, Rab33b, Grap2, Ppp1r16b, Ddx56, B4galt7,
Smg8, Rbp2, Mrpl52, Cox19, Sik3, Ark2n, Kdm1a, Bod1l, Epor, Calm3, Apeh, Rab12, Mrps23, Denr, Vsir, Tab1, Galk2, Cops2, H4f16, Gfm1, Nt5c3, Mrps33, Ublcp1, Hectd3, Dnajc11,
Scrib, Pde8a, Cdk5rap1, Akap7, Dok3, Clcn3, Snrpd1, Cnot10, Ints4, Cwc25, Rps20, Sfxn1, Tpk1, Tex2, Ahcyl1, Fbh1, Ankrd16, Mrpl30, Mitd1, Nceh1, Pxk, Zfp385a, Hibch, Alyref2, Epb42,
Tut7, Nek4, Ccdc88a, Aacs, Myl12b, Lsg1, Usp15, Snrpd3, Gucd1, Pold1, Mtg1, Cideb, Zfp41, Fam133b, Ccdc57, Yars1, S100pbp, Extl3, Rbm39, Ndufc2, Csf2rb2, Ppif, Brf1, Diaph1, Eif4a1,
Cep120, Tmx1, Ube2z, Polg, Csta3, Ttc4, Ddx18, Clec4e, Afg2a, Nudt6, Ap1ar, Polr2m, Rbm17, Palb2, Dctn5, Matk, Polr3a, AI467606, Cdk12, Tsfm, Mrpl12, Uros, Ago1, Itgb7, Sacm1l,
Cyp17a1, Dock7, Pold3, Ap2a1, Rapgef3, Tmem229b, Nipsnap2, Rbm25, Btbd8, Rab3il1, Rfx1, Bcl7c, Slc29a1, Plekhb1, Fads3, Dnpep, Klhdc4, Samsn1, Ambra1, Dffb, Cep104, P2ry14, Gpam, Chmp5, Bag1,
Tmem242, Rps7, Cdcp2, Ankle2, Ogfrl1, Tbl3, Zfpl1, Cdca5, Pf4, Mrpl20, Snrpb2, Tomm22, Lmo2, Cdk11b, Pigm, Proser1, Nhlrc3, Kdsr, Fam3c, Tef, Ssbp1, Rps19bp1, Zfp623, Gclm, 5730455P16Rik,
Pigo, Slc25a15, Polq, Arl8b, Slc35a1, Gtpbp4, Snrpc, Pdss1, Rasa1, Pcnp, Kat6a, Clcn4, Cd2ap, Ints14, Kbtbd3, Aasdhppt, Rpl29, Gsk3a, Gnb2, Top3b, Frg1, Rpp14, Macir, Htd2, Smarcd1,
Polr3e, Pgls, Cep70, Artn, Cacybp, Mettl9, Lrp8, Ints1, Usp36, Dgkz, Tmem40, Tbc1d7, G3bp1, Rraga, Trmt2a, Ranbp1, Rab21, Ankhd1, Thoc1, Tas1r1, Nol9, Calm1, Mgat1, Crem, Dnm2,
Slc35b2, Hspe1, Hspd1, Usp12, Rrp15, Tpm1, Mdc1, Dhrs13, Ppat, Paics, Ube2q1, Commd2, Tbc1d13, Ppp1r14b, Tmod3, Gm7244, Mtmr10, Ppp1ccb, Ppp1cc, Nfatc2ip, Acbd6, Vars1, D17H6S56E-5, Poldip3, Hsp90ab1,
Aasdh, Slc30a10, Hbp1, Pkd2l2, Chmp7, Abcb4, Or4e2, Klf1, Dusp12, Nelfa, Slc35a5, Atg3, Pradc1, Cct7, Snrnp27, Rab11b, Nt5c2, Ist1, Vps28, Rrm1, Ranbp2, Vps25, Tnfaip2, Chd9, Ankrd40,
Stk40, Oard1, Nfya, S100a4, Tnpo1, Cenps, Slc40a1, Nxpe4, Kel, Dclre1b, Ap4b1, Rlf, Taf4b, Mkrn2, Tfr2, Slc14a1, Gins3, Asah1, Agk, Rubcn, Fyttd1, Adamts3, Pigc, 4930558K02Rik, Psmd12,
Gm13275, Tcea1, Sod2, Prr14l, Gm10509, Dguok, Rpl5, Ndufs3, Kbtbd4, Naa35, 1110002E22Rik, Wnk4, Stfa1, Mrnip, Dhrs11, Slc26a11, Slc16a6, Sgsh, Sfr1, Rsbn1, Rhot1, Mrpl34, Tmem267, Rita1, Ddx54,
Vps37b, Cd226, Braf, Ptcd1, Degs1, Cpsf4, Atp5f1b, Erich1, Kifc5b, F2rl2, Spry1, Mien1, S100a3, Rap2b, Anapc5, Gid8, Arih1, Mapk1ip1l, Sar1b, Abcg4, Daam1, Gmfb, Dhx30, Specc1, Cox7a2,
Frg2f1, Foxj3, Ccnc, Smim13, Il1r2, Bpifc, Sec14l1, Clptm1l, Hint3, Prkag2, Gm13287, Odc1, H3c15, H3c14, Zfp668, Usp2, Cldn34c1, Anapc10, Abce1, Arhgef1, Tut1, Ubr4, Zfp148, Ythdf2, Srsf1,
Ndufab1, Vta1, Cops8, Pfdn5, Lrpprc, Tmem141, Ccdc97, Tbp, Prepl, Camkmt, Gm51425, Pdcd7, Rpl37, Ssbp3, Foxp4, Gpn3, Fam216a, Gucy2g, Bag6, Sfxn3, Rpl22, Iscu, Slc25a25, Cyb5r4, Tcf3,
Kat8, Cnot6, Garin5a, Emc10, Top1mt, Mon1b, Ccdc110, A930009A15Rik, Nsa2, Med17, Gfm2, Ddx55, Epg5, Ermp1, Eif4ebp1, Zfp426, Peak1, Ndufa5, Hmg20a, Asb15, Irf9, Nlk, Brk1, Rpl38, Ube2f,
Rgs2, Stoml2, Odad1, Nol7, Cd164, Mettl18, Hif1an, BC055324, Tsnax, Taf1c, Snx1, Commd1, Rrp8, Ilk, Zzz3, Ccdc71, Pabpn1, Tesk1, Wasl, Phrf1, Grcc10, Timm10, Ucp2, Gtf2f1, Nfkbil1,
Atp6v1g2, Swsap1, Smap1, Fam8a1, Asb1, 4833439L19Rik, Gtf2b, Ankrd46, Iqch, Aagab, Psmg1, Nsmce4a, Srsf7, Nop14, Grk4, Sgms1, Tbck, Oga, Dnajb2, Aimp1, Slc15a3, Ndufa10, Edc4, Il9r, Hnrnpf,
Api5, Mylk3, Birc6, Calm2, Nolc1, Scaf8, Thg1l, Sec13, Ankrd39, Ssrp1, Ces2g, Rbsn, Hmgxb4, Ssbp2, Wdfy2, Lbr, Caap1, Sfi1, Rdh14, Man2c1, Rwdd3, Pacsin2, Gcnt1, Otud7b, Eif3f,
Mmadhc, Kat6b, Wdr77, Vps51, Atp5pb, Gm13272, Madd, Mnd1, C2cd5, Arhgap11a, Zfp740, Tnfsf14, Aip, Ttc5, Tmem41b, Zbtb12, Hnrnph1, Matcap2, Tssk6, Ndufa13, Fyco1, Cryba4, Rchy1, Ulbp1, Psma1,
Bhlhe40, Snrpa1, Nt5dc3, Pogz, Tmem39a, Rabggta, Lrriq3, Fpgt, Timcc, Zfp35, Rbm28, Me2, Add2, Slc7a15, Ugt1a6a, Sp1, Lnpep, Cox5a, Fam169a, Cd53, Atf6, Slc6a9, Sart1, Clca3a1, Cct4,
Mrps2, Frrs1, BC003965, AW549877, Nup133, Rpia, Crls1, Prss23, Pira7, Pira6, Pira4, Pira11, Gm14548, Exoc5, Aqp8, Ap5m1, Mical3, Ufl1, Pcyt1b, Lmbrd1, Kdm3a, Rnf216, Brca2, Notch2, Mff,
Itpa, Cic, Ap5s1, Zfp646, Ybey, Mcm3ap, Atp6v1h, Tbcd, Mrpl58, Ndufaf1, Chid1, Chrdl2, Tmem260, Pten, H4c11, Ppil4, Mycbp2, Pepf, Srrd, Nudt9, Hps4, Ppp4r3b, Cox18, Zfp846, Mcf2l,
Blvrb, Fam110a, Ripor1, Mmaa, Abcg2, Det1, Ccz1, Tedc1, Cd276, Scarb1, Dut, Depdc5, Srp68, Arnt, Zscan25, Trnau1ap, Pomp, Epc1, Kdm5b, Akirin1, Pla2g5, Eif5, Cr1l, Tmem134, Kifc1
